deoxyguanosine catabolic process
Caenorhabditis elegans, Gene Ontology annotations

The chemical reactions and pathways resulting in the breakdown of deoxyguanosine, a nucleoside consisting of the base guanine and the sugar deoxyribose.

Identifier: GO:0006161
Synonyms: deoxyguanosine breakdown; deoxyguanosine catabolism; deoxyguanosine degradation
Parent terms: is a 2'-deoxyribonucleoside catabolic process; is a purine deoxyribonucleoside catabolic process
Aspect: biological process
Evidence codes: IBA biological aspect of ancestor

Genes annotated directly (1):
- pnp-1 (Purine nucleoside phosphorylase): involved in, IBA
